# O-acyl-L-carnitine transmembrane transporter activity

Organism: Xenopus tropicalis
Source: Gene Ontology annotations
Aspect: molecular function
Evidence codes: IBA biological aspect of ancestor

Enables the transfer of O-acyl-L-carnitine from one side of a membrane to the other. O-acyl-L-carnitine is the condensation product of a carboxylic acid and carnitine and is the transport form for a fatty acid crossing the mitochondrial membrane.

Genes annotated directly (2):
- slc25a20l (solute carrier family 25 (carnitine/acylcarnitine translocase), member 20, gene 2): enables, IBA
- slc25a20 (solute carrier family 25 (carnitine/acylcarnitine translocase), member 20): enables, IBA

Identifier: GO:0015227
Parent terms: is a quaternary ammonium group transmembrane transporter activity
